Gene list: histone acetyltransferase complex
Species: Homo sapiens
Database: Harmonizome dataset COMPARTMENTS Text-mining Protein Localization Evidence Scores
Description: A protein complex that possesses histone acetyltransferase activity. (Gene Ontology, GO_0000123)
Set type: cellular component
Association: protein-cellular component associations from automated text-mining of biomedical literature
Measurement: association by text-mining

Genes (269):
TRRAP, TAF8, ATXN7, KAT2B, MSL2, SGF29, H4C12, H4C4, H4C5, H4C1, H4C2, H4C15, H4C11, H4C8, H4C3, H4C9, H4C13, H4C16, H4C14, H4C6, KAT5, TADA2A, MRGBP, TBP, EP400,
MSL3, ATXN7L3, TAF10, TADA3, TMEM54, USP22, H3-7, TADA2B, H3-3A, H3-3B, H2BC9, H2BC26, H2BC18, H2BC5, H2BC4, H2BC7, H2BC1, ENY2, KAT14, YEATS4, MBIP, KAT2A, DMAP1, ELP4, MEAF6,
ING4, BRPF3, SUPT20H, SF3B3, CCDC134, ELP3, TREX2, TAF9B, GTF2B, BRD1, MCRS1, BTAF1, GLYATL1, YEATS2, KAT8, POLE4, SETD2, ELP2, MORF4L2, WDR5, TAF6L, NBPF1, SUPT7L, SMARCA1, DPH3,
ASH2L, SMARCA4, SMARCA2, ING1, BRPF1, ZNF629, ZNF501, ZNF569, ZNF763, ZNF44, BCL6B, FAM107A, ZNF436, RBBP5, HCFC1, SRRT, SRCAP, BCAS3, H2AC20, H2AC18, H2AC19, TCF3, LGALS1, CRX, KMT5A,
NUFIP1, POLE3, MORF4, ZKSCAN7, JTB, KAT7, BRD8, TAF12, ISCA2, TCF12, SNRPA1, NR2E3, ZNF135, EBP, NANS, PYGO2, TP53, SLK, ATM, ISYNA1, TAF3, PBX1, POLR2I, NRL, SMARCC1,
POLR2G, H3-5, KMT5C, MED26, BDP1, BCL6, SUDS3, HTATIP2, LRWD1, NSL1, LGALS4, RBM14, MOCS2, RUVBL1, HINT1, H2AX, TRIM10, TRIM26, DDB1, ANP32A, LHX3, TRIM15, RNF20, APTX, LGALS7B,
ELOVL4, HDAC9, ANKRD2, TAF1L, TBX2, RPS5, NCOA2, KDM5C, SMG1, TAF15, SIRT7, SIRT4, SIRT5, SIRT6, MAP3K7, TAF1, DDB2, SIRT2, ING5, KAT6A, SMARCE1, CHD1, RUVBL2, SIRT3, CIB1,
ACTR3B, ING3, OFD1, CAND1, KSR1, PRC1, KMT2B, TBX5, ADH4, MARCKSL1, NPAT, VPS72, H2AZ1, CUL4A, ADH1B, DNMT1, TERF1, CNOT1, LSM1, GGH, AGPS, PNN, SIRT1, CPSF4, UBE2N,
B4GALNT2, LDHA, CR1, MAGEA3, H2AC12, H2AC7, H2AC14, H2AC17, H2AJ, H2AC11, GLI2, MACROH2A2, H2AZ2, H2AC4, H2AC8, SETD7, H2AB1, H2AB2, MACROH2A1, IL7, PRKDC, TPR, BEST1, PTMS, SETD1A,
OXT, GLI1, MAPK8, OPRM1, CUL2, ELOB, HNMT, ATN1, TERT, RFX1, NUP98, HMGB1, OPA1, MGP, PAX5, MEIS1, SUMO3, TOP1, IMMT, SUMO2, AQP1, SPG7, HOXD9, SMAD4, HMGA2,
MATK, CYP21A2, EIF6, SUPT5H, CUL1, PPP6C, PPP3CC, PPP5C, HOXA9, PPP2CB, JUN, CIITA, CASP7, PPP3CB, HDAC3, PPEF1, PPP3CA, PPP1CB, ME3
